# N-acetyltransferase activity

Organism: Bos taurus
Source: Gene Ontology annotations
Aspect: molecular function
Evidence codes: IBA biological aspect of ancestor; IEA electronic annotation; ISS sequence or structural similarity

Catalysis of the transfer of an acetyl group to a nitrogen atom on the acceptor molecule.

Genes annotated directly (3):
- NAT14 (N-acetyltransferase 14 (putative)): enables, IEA; IBA
- SAT2 (spermidine/spermine N1-acetyltransferase family member 2): enables, ISS; IBA
- SAT1 (spermidine/spermine N1-acetyltransferase 1): enables, ISS; IEA

Genes annotated directly: enables, IEA (8):
- AANAT (aralkylamine N-acetyltransferase)
- ASPNAT (aspartate N-acetyltransferase)
- ESCO1 (establishment of sister chromatid cohesion N-acetyltransferase 1)
- LOC112442710 (serotonin N-acetyltransferase)
- NAA10 (N-alpha-acetyltransferase 10, NatA catalytic subunit)
- NAA11 (N-alpha-acetyltransferase 11, NatA catalytic subunit)
- NAT10 (N-acetyltransferase 10)
- NAT9 (N-acetyltransferase 9)

Further genes annotated to more specific terms (38):
KAT8, NAA60, KAT6B, KAT7, ATF2, MEAF6, NAA50, KAT2B, NAA20, BRPF1, MCM3AP, KAT2A, KAT6A, ATAT1, ING4, BLOC1S1, HAT1, ABHD14B, TAF1, CLOCK, GTF3C4, NAT1, PHF10, HGSNAT, GTF2B,
JADE1, NAA40, TAF9, NCOA1, EP300, BRPF3, KAT5, ING3, CREBBP, KAT14, GNPNAT1, NCOA3, NAA30

Identifier: GO:0008080
Parent terms: is a acetyltransferase activity
Child terms with annotated genes: aralkylamine N-acetyltransferase activity (2); arylamine N-acetyltransferase activity (1); diamine N-acetyltransferase activity (2); glucosamine 6-phosphate N-acetyltransferase activity (1); heparan-alpha-glucosaminide N-acetyltransferase activity (1); protein N-acetyltransferase activity (38); tRNA cytidine N4-acetyltransferase activity (1); mRNA cytidine N-acetyltransferase activity (1); 18S rRNA cytidine N-acetyltransferase activity (1)
